# protein modification by small protein removal (GO:0070646)

Organism: Homo sapiens
Source: miEAA, GO Annotations indirect mature

microRNAs (68):
hsa-miR-103a-3p, hsa-miR-1273h-5p, hsa-miR-1284, hsa-miR-1321, hsa-miR-1343-3p, hsa-miR-145-3p, hsa-miR-149-3p, hsa-miR-149-5p, hsa-miR-16-5p, hsa-miR-184, hsa-miR-3074-3p, hsa-miR-30b-3p, hsa-miR-30c-1-3p, hsa-miR-30c-2-3p, hsa-miR-3122, hsa-miR-3135a, hsa-miR-3609, hsa-miR-3689a-3p, hsa-miR-3689b-3p, hsa-miR-3689c, hsa-miR-3689d, hsa-miR-375-3p, hsa-miR-383-3p, hsa-miR-3913-5p, hsa-miR-450a-1-3p,
hsa-miR-4699-5p, hsa-miR-4728-5p, hsa-miR-4729, hsa-miR-4739, hsa-miR-4756-5p, hsa-miR-4761-5p, hsa-miR-4774-5p, hsa-miR-4796-5p, hsa-miR-4804-5p, hsa-miR-488-3p, hsa-miR-510-3p, hsa-miR-548ah-5p, hsa-miR-548aj-5p, hsa-miR-548az-5p, hsa-miR-548f-5p, hsa-miR-548g-5p, hsa-miR-548p, hsa-miR-548t-5p, hsa-miR-548x-5p, hsa-miR-5681b, hsa-miR-5696, hsa-miR-5701, hsa-miR-599, hsa-miR-6134, hsa-miR-615-3p,
hsa-miR-640, hsa-miR-6513-5p, hsa-miR-6779-5p, hsa-miR-6780a-5p, hsa-miR-6783-3p, hsa-miR-6785-5p, hsa-miR-6788-5p, hsa-miR-6799-5p, hsa-miR-6802-5p, hsa-miR-6815-5p, hsa-miR-6851-5p, hsa-miR-6865-5p, hsa-miR-6883-5p, hsa-miR-7106-5p, hsa-miR-744-5p, hsa-miR-7977, hsa-miR-8071, hsa-miR-887-5p
